# E2F4 (E2F transcription factor 4) (part 1 of 4)

Organism: Homo sapiens
Source: TFLink, small- and large-scale evidence

Targets (13136):
A1BG, A4GALT, AAAS, AACS, AADAT, AAGAB, AAK1, AAMDC, AAMP, AANAT, AAR2, AARD, AARS1, AARS2, AARSD1, AASDH, AASS, AATF, ABCA1, ABCA12, ABCA2, ABCA3, ABCA5, ABCA7, ABCB1,
ABCB10, ABCB4, ABCB6, ABCB7, ABCB8, ABCB9, ABCC1, ABCC10, ABCC3, ABCC4, ABCC5, ABCD1, ABCD3, ABCD4, ABCE1, ABCF1, ABCF2, ABCF3, ABCG1, ABCG2, ABHD1, ABHD10, ABHD11, ABHD12, ABHD13,
ABHD14A, ABHD14A-ACY1, ABHD14B, ABHD15, ABHD16A, ABHD16B, ABHD17A, ABHD17B, ABHD17C, ABHD18, ABHD2, ABHD3, ABHD4, ABHD5, ABHD6, ABHD8, ABI1, ABI2, ABITRAM, ABL1, ABL2, ABLIM1, ABLIM2, ABLIM3, ABRAXAS1,
ABRAXAS2, ABT1, ABTB1, ABTB2, ABTB3, ACAA1, ACAA2, ACACA, ACACB, ACAD10, ACAD8, ACAD9, ACADM, ACADS, ACADSB, ACADVL, ACAN, ACAP2, ACAP3, ACAT1, ACAT2, ACBD3, ACBD4, ACBD5, ACBD6,
ACBD7, ACCS, ACD, ACE, ACER2, ACER3, ACHE, ACIN1, ACKR2, ACKR3, ACLY, ACO1, ACO2, ACOT11, ACOT13, ACOT4, ACOT7, ACOT8, ACOT9, ACOX1, ACOX3, ACP1, ACP2, ACP5, ACP6,
ACP7, ACSF2, ACSF3, ACSL1, ACSL3, ACSL4, ACSL6, ACSM3, ACSS1, ACSS2, ACTA1, ACTA2, ACTB, ACTG1, ACTL10, ACTL6A, ACTL6B, ACTMAP, ACTN1, ACTN2, ACTN3, ACTN4, ACTR10, ACTR1A, ACTR1B,
ACTR2, ACTR3, ACTR3B, ACTR3C, ACTR5, ACTR6, ACTR8, ACTRT3, ACVR1, ACVR1B, ACVR1C, ACVR2A, ACVR2B, ACVRL1, ACY1, ACYP1, ACYP2, ADA, ADA2, ADAM10, ADAM12, ADAM15, ADAM17, ADAM22, ADAM28,
ADAM29, ADAM32, ADAM33, ADAM8, ADAM9, ADAMDEC1, ADAMTS10, ADAMTS14, ADAMTS15, ADAMTS17, ADAMTS19, ADAMTS3, ADAMTS4, ADAMTS5, ADAMTS6, ADAMTS7, ADAMTSL4, ADAMTSL5, ADAP2, ADAR, ADARB1, ADARB2, ADAT1, ADAT2, ADAT3,
ADCK1, ADCK2, ADCK5, ADCY1, ADCY2, ADCY3, ADCY5, ADCY6, ADCY7, ADCY9, ADCYAP1, ADCYAP1R1, ADD1, ADD2, ADD3, ADGB, ADGRA2, ADGRA3, ADGRB2, ADGRB3, ADGRE2, ADGRE3, ADGRF2P, ADGRF3, ADGRF5,
ADGRG1, ADGRG2, ADGRG3, ADGRG4, ADGRG6, ADGRL1, ADGRL2, ADGRV1, ADH4, ADH5, ADHFE1, ADI1, ADIPOR1, ADIPOR2, ADIRF, ADISSP, ADK, ADM, ADNP, ADNP2, ADO, ADORA2A, ADORA2B, ADORA3, ADPGK,
ADPRH, ADPRM, ADPRS, ADRA2A, ADRA2B, ADRA2C, ADRB1, ADRM1, ADSL, ADSS1, ADSS2, ADTRP, AEBP1, AEBP2, AEN, AFAP1, AFAP1L1, AFDN, AFF1, AFF2, AFF3, AFF4, AFG1L, AFG2A, AFG2B,
AFG3L2, AFMID, AFTPH, AGA, AGAP1, AGAP3, AGAP4, AGBL3, AGBL5, AGFG1, AGFG2, AGGF1, AGK, AGL, AGO1, AGO2, AGO3, AGO4, AGPAT1, AGPAT2, AGPAT3, AGPAT4, AGPAT5, AGPS, AGR2,
AGRN, AGTPBP1, AGTR2, AGTRAP, AHCTF1, AHCY, AHCYL1, AHCYL2, AHDC1, AHI1, AHNAK, AHNAK2, AHR, AHRR, AHSA1, AHSA2P, AIDA, AIF1L, AIFM1, AIFM2, AIG1, AIM2, AIMP1, AIMP2, AIP,
AIRIM, AJM1, AJUBA, AK1, AK2, AK3, AK4, AK6, AK7, AK8, AK9, AKAP1, AKAP10, AKAP11, AKAP13, AKAP17A, AKAP19, AKAP3, AKAP5, AKAP7, AKAP8, AKAP8L, AKAP9, AKIP1, AKIRIN1,
AKIRIN2, AKNAD1, AKR1A1, AKR1B1, AKR1C4, AKR1D1, AKR1E2, AKR7A2, AKT1, AKT1S1, AKT2, AKT3, AKTIP, ALAD, ALAS1, ALCAM, ALDH16A1, ALDH18A1, ALDH1A2, ALDH1A3, ALDH1B1, ALDH1L2, ALDH2, ALDH3A2, ALDH4A1,
ALDH5A1, ALDH6A1, ALDH7A1, ALDH9A1, ALDOA, ALDOC, ALG1, ALG10, ALG10B, ALG11, ALG12, ALG13, ALG14, ALG1L1P, ALG2, ALG3, ALG5, ALG6, ALG8, ALG9, ALK, ALKBH1, ALKBH2, ALKBH3, ALKBH4,
ALKBH5, ALKBH6, ALKBH7, ALKBH8, ALMS1, ALOX12, ALOX5, ALOXE3, ALPK1, ALPL, ALS2, ALX3, ALX4, ALYREF, AMACR, AMBRA1, AMD1, AMDHD1, AMDHD2, AMER1, AMER2, AMER3, AMFR, AMH, AMHR2,
AMIGO1, AMIGO2, AMIGO3, AMMECR1, AMMECR1L, AMN, AMN1, AMOTL1, AMOTL2, AMPD3, AMZ1, AMZ2, ANAPC1, ANAPC10, ANAPC11, ANAPC13, ANAPC15, ANAPC16, ANAPC2, ANAPC4, ANAPC5, ANAPC7, ANG, ANGEL1, ANGEL2,
ANGPTL5, ANGPTL6, ANK1, ANKEF1, ANKFY1, ANKH, ANKHD1, ANKHD1-EIF4EBP3, ANKIB1, ANKLE1, ANKLE2, ANKMY1, ANKMY2, ANKRA2, ANKRD10, ANKRD11, ANKRD12, ANKRD13A, ANKRD13B, ANKRD13C, ANKRD13C-DT, ANKRD13D, ANKRD16, ANKRD17, ANKRD18A,
ANKRD18B, ANKRD22, ANKRD23, ANKRD24, ANKRD26, ANKRD28, ANKRD31, ANKRD33B, ANKRD34A, ANKRD35, ANKRD36, ANKRD36B, ANKRD37, ANKRD39, ANKRD40, ANKRD42, ANKRD44, ANKRD46, ANKRD49, ANKRD50, ANKRD52, ANKRD53, ANKRD54, ANKRD55, ANKRD6,
ANKRD63, ANKRD65, ANKRD9, ANKS1A, ANKS3, ANKS6, ANKUB1, ANKZF1, ANLN, ANO1, ANO10, ANO6, ANO7, ANO8, ANO9, ANP32A, ANP32B, ANP32E, ANPEP, ANTKMT, ANTXR1, ANTXR2, ANTXRL, ANXA11, ANXA2,
ANXA2R, ANXA3, ANXA4, ANXA5, ANXA6, ANXA7, AOPEP, AP1AR, AP1B1, AP1G1, AP1G2, AP1M1, AP1S1, AP1S2, AP1S3, AP2A1, AP2A2, AP2B1, AP2M1, AP2S1, AP3B1, AP3B2, AP3D1, AP3M1, AP3M2,
AP3S1, AP3S2, AP4B1, AP4E1, AP4M1, AP4S1, AP5B1, AP5M1, AP5S1, AP5Z1, APAF1, APBA1, APBA3, APBB1, APBB1IP, APBB2, APBB3, APC, APC2, APEH, APEX1, APEX2, APH1A, APH1B, API5,
APIP, APLF, APLN, APLNR, APLP2, APMAP, APOA1, APOBEC3A, APOBEC3B, APOBEC3C, APOBEC3D, APOC1, APOC2, APOE, APOL2, APOLD1, APOM, APOO, APOOL, APP, APPBP2, APPL1, APPL2, APRT, APTX,
AQP10, AQP11, AQP3, AQP6, AQR, AR, ARAP1, ARAP2, ARAP3, ARB2A, ARC, ARCN1, AREG, AREL1, ARF1, ARF3, ARF4, ARF5, ARF6, ARFGAP1, ARFGAP2, ARFGAP3, ARFGEF1, ARFGEF2, ARFGEF3,
ARFIP1, ARFIP2, ARFRP1, ARG2, ARGLU1, ARHGAP1, ARHGAP10, ARHGAP11A, ARHGAP11B, ARHGAP12, ARHGAP17, ARHGAP18, ARHGAP19, ARHGAP21, ARHGAP22, ARHGAP23, ARHGAP24, ARHGAP25, ARHGAP26, ARHGAP28, ARHGAP30, ARHGAP33, ARHGAP4, ARHGAP40, ARHGAP42,
ARHGAP45, ARHGAP5, ARHGAP6, ARHGDIA, ARHGDIG, ARHGEF1, ARHGEF10, ARHGEF11, ARHGEF12, ARHGEF16, ARHGEF17, ARHGEF18, ARHGEF19, ARHGEF2, ARHGEF25, ARHGEF26, ARHGEF3, ARHGEF37, ARHGEF39, ARHGEF4, ARHGEF40, ARHGEF5, ARHGEF7, ARID1A, ARID1B,
ARID2, ARID3A, ARID3B, ARID4A, ARID4B, ARID5A, ARID5B, ARIH1, ARIH2, ARK2N, ARL1, ARL10, ARL13B, ARL14EP, ARL15, ARL16, ARL2, ARL2-SNX15, ARL2BP, ARL3, ARL4A, ARL4C, ARL4D, ARL5A, ARL5B,
ARL6IP1, ARL6IP4, ARL6IP5, ARL6IP6, ARL8A, ARL8B, ARLN, ARMC1, ARMC10, ARMC12, ARMC2, ARMC3, ARMC5, ARMC6, ARMC7, ARMC8, ARMC9, ARMCX1, ARMCX5, ARMH1, ARMH3, ARMH4, ARNT, ARNT2, ARPC1A,
ARPC1B, ARPC2, ARPC3, ARPC4, ARPC4-TTLL3, ARPC5, ARPC5L, ARPIN, ARPIN-AP3S2, ARPP19, ARRB1, ARRB2, ARRDC1, ARRDC2, ARRDC3, ARRDC4, ARSA, ARSB, ARSG, ARSI, ARSJ, ARSK, ART4, ART5, ARV1,
ARVCF, ASAH1, ASAH2B, ASAP1, ASAP2, ASAP3, ASB1, ASB11, ASB13, ASB14, ASB17, ASB3, ASB6, ASB7, ASB8, ASB9, ASCC1, ASCC2, ASCC3, ASCL1, ASCL2, ASCL3, ASDURF, ASF1A, ASF1B,
ASH1L, ASH2L, ASIC1, ASIC3, ASL, ASMTL, ASNS, ASNSD1, ASPH, ASPHD1, ASPHD2, ASPM, ASPNAT, ASPSCR1, ASRGL1, ASS1, ASTE1, ASTN2, ASXL1, ASXL2, ATAD1, ATAD2, ATAD2B, ATAD3A, ATAD3B,
ATAD3C, ATAD5, ATAT1, ATE1, ATF1, ATF2, ATF3, ATF4, ATF5, ATF6, ATF6B, ATF7, ATF7-NPFF, ATF7IP, ATG10, ATG101, ATG12, ATG13, ATG14, ATG16L1, ATG16L2, ATG2A, ATG2B, ATG3, ATG4A,
ATG4B, ATG4C, ATG4D, ATG5, ATG7, ATG9A, ATIC, ATL1, ATL2, ATL3, ATM, ATMIN, ATN1, ATOH1, ATOH7, ATOH8, ATOSA, ATOSB, ATOX1, ATP10A, ATP10D, ATP11A, ATP11AUN, ATP11B, ATP13A1,
ATP13A2, ATP13A3, ATP13A4, ATP1A1, ATP1A2, ATP1A3, ATP1B1, ATP1B2, ATP1B3, ATP23, ATP2A1, ATP2A2, ATP2A3, ATP2B1, ATP2B4, ATP2C1, ATP4A, ATP5F1A, ATP5F1B, ATP5F1C, ATP5F1D, ATP5F1E, ATP5IF1, ATP5MC1, ATP5MC2,
ATP5MC3, ATP5ME, ATP5MF, ATP5MF-PTCD1, ATP5MG, ATP5MJ, ATP5MK, ATP5PB, ATP5PD, ATP5PF, ATP5PO, ATP6AP1, ATP6AP1L, ATP6V0A1, ATP6V0A2, ATP6V0B, ATP6V0C, ATP6V0D1, ATP6V0E1, ATP6V0E2, ATP6V1A, ATP6V1B2, ATP6V1C1, ATP6V1C2, ATP6V1D,
ATP6V1E1, ATP6V1E2, ATP6V1F, ATP6V1G1, ATP6V1G2, ATP6V1G2-DDX39B, ATP6V1H, ATP7A, ATP7B, ATP8A1, ATP8A2, ATP8B1, ATP8B2, ATP8B3, ATP9B, ATPAF1, ATPAF2, ATPSCKMT, ATR, ATRAID, ATRIP, ATRN, ATRNL1, ATRX, ATXN1,
ATXN10, ATXN1L, ATXN2, ATXN2L, ATXN3, ATXN7, ATXN7L1, ATXN7L2, ATXN7L3, ATXN7L3B, AUH, AUNIP, AUP1, AURKA, AURKAIP1, AURKB, AUTS2, AVEN, AVIL, AVL9, AVPI1, AVPR2, AXDND1, AXIN1, AXIN2,
AXL, AZI2, AZIN1, AZIN2, AZU1, B2M, B3GALNT2, B3GALT1, B3GALT4, B3GALT6, B3GAT1, B3GAT2, B3GAT3, B3GLCT, B3GNT2, B3GNT3, B3GNT4, B3GNT5, B3GNT7, B4GALNT1, B4GALNT3, B4GALNT4, B4GALT1, B4GALT2, B4GALT3,
B4GALT4, B4GALT5, B4GALT6, B4GALT7, B4GAT1, B9D1, B9D2, BABAM1, BACE1, BACH1, BACH2, BAD, BAG1, BAG2, BAG3, BAG4, BAG5, BAG6, BAHCC1, BAHD1, BAIAP2, BAIAP2L1, BAIAP3, BAK1, BAMBI,
BANF1, BANF2, BANP, BAP1, BAP18, BARD1, BARHL1, BARX1, BASP1, BATF3, BAX, BAZ1A, BAZ1B, BAZ2A, BAZ2B, BBC3, BBIP1, BBLN, BBOF1, BBS1, BBS10, BBS12, BBS2, BBS4, BBS5,
BBS7, BBS9, BBX, BCAM, BCAP29, BCAP31, BCAR1, BCAR3, BCAS2, BCAS3, BCAS4, BCAT1, BCAT2, BCCIP, BCDIN3D, BCKDHA, BCKDHB, BCKDK, BCL10, BCL11A, BCL11B, BCL2, BCL2A1, BCL2L1, BCL2L10,
BCL2L11, BCL2L12, BCL2L13, BCL2L14, BCL2L2, BCL3, BCL6, BCL6B, BCL7A, BCL7B, BCL7C, BCL9, BCL9L, BCLAF1, BCO1, BCOR, BCORL1, BCR, BCS1L, BDH1, BDKRB2, BDP1, BECN1, BEND3, BEND6,
BEND7, BEST1, BEST4, BET1, BET1L, BEX1, BFAR, BFSP1, BHLHA9, BHLHE22, BHLHE40, BHLHE41, BHMT2, BICD1, BICD2, BICDL1, BICDL2, BICRA, BICRAL, BID, BIK, BIN1, BIN3, BIRC2, BIRC3,
BIRC5, BIRC6, BIVM, BIVM-ERCC5, BKGD, BLCAP, BLK, BLM, BLMH, BLNK, BLOC1S1, BLOC1S2, BLOC1S3, BLOC1S4, BLOC1S5, BLOC1S5-TXNDC5, BLOC1S6, BLTP1, BLTP2, BLTP3A, BLTP3B, BLVRA, BLVRB, BLZF1, BMAL1,
BMAL2, BMERB1, BMF, BMI1, BMP1, BMP2K, BMP3, BMP4, BMP5, BMP6, BMP8A, BMP8B, BMPR1A, BMPR2, BMS1, BNC1, BNC2, BNIP1, BNIP2, BNIP3, BNIP3L, BNIP5, BNIPL, BOD1, BOD1L1,
BOLA1, BOLA3, BOP1, BORA, BORCS5, BORCS6, BORCS7, BORCS7-ASMT, BORCS8, BPGM, BPHL, BPIFA2, BPNT1, BPNT2, BPTF, BRAF, BRAP, BRAT1, BRCA1, BRCA2, BRCC3, BRD1, BRD10, BRD2, BRD3,
BRD3OS, BRD4, BRD7, BRD8, BRD9, BRF1, BRF2, BRI3, BRI3BP, BRICD5, BRIP1, BRIX1, BRK1, BRME1, BRMS1, BRMS1L, BROX, BRPF1, BRPF3, BRSK1, BRSK2, BRWD1, BSCL2, BSDC1, BSG,
BSN, BSND, BST1, BST2, BTAF1, BTBD1, BTBD10, BTBD19, BTBD2, BTBD3, BTBD6, BTBD7, BTBD8, BTBD9, BTD, BTF3, BTF3L4, BTG1, BTG2, BTG3, BTK, BTN1A1, BTN2A2, BTNL3, BTNL9,
BTRC, BUB1, BUB1B, BUB3, BUD13, BUD23, BUD31, BYSL, BZW1, BZW2, C10orf143, C10orf53, C10orf55, C11orf21, C11orf24, C11orf52, C11orf65, C11orf68, C11orf71, C11orf87, C11orf91, C11orf96, C11orf98, C12orf43, C12orf57,
C12orf60, C12orf76, C14orf119, C14orf39, C14orf93, C15orf40, C15orf61, C16orf46, C16orf86, C16orf95, C17orf100, C17orf113, C17orf58, C17orf67, C17orf75, C18orf21, C18orf32, C18orf54, C19orf12, C19orf25, C19orf38, C19orf44, C19orf47, C19orf48P, C19orf53,
C19orf67, C19orf73, C19orf81, C19orf84, C1D, C1GALT1, C1GALT1C1, C1GALT1C1L, C1orf105, C1orf115, C1orf122, C1orf159, C1orf174, C1orf21, C1orf210, C1orf216, C1orf226, C1orf232, C1orf35, C1orf50, C1orf52, C1orf53, C1orf54, C1orf56, C1orf74,
C1QBP, C1QL1, C1QL4, C1QTNF2, C1QTNF3, C1QTNF5, C1QTNF6, C1RL, C1S, C2, C20orf144, C20orf204, C20orf96, C21orf58, C21orf91, C22orf23, C22orf31, C22orf39, C22orf46P, C2CD2, C2CD2L, C2CD3, C2CD4A, C2CD4B, C2CD4C,
C2CD5, C2orf15, C2orf42, C2orf68, C2orf69, C2orf76, C2orf81, C2orf92, C3, C3AR1, C3orf22, C3orf36, C3orf38, C3orf52, C3orf62, C3orf70, C3orf80, C3orf86P, C4orf33, C4orf36, C4orf46, C4orf54, C5orf15, C5orf22, C5orf24,
C5orf34, C5orf63, C6, C6orf120, C6orf132, C6orf136, C6orf141, C6orf47, C6orf52, C6orf62, C6orf89, C7orf25, C7orf57, C8G, C8orf33, C8orf44, C8orf48, C8orf58, C8orf76, C8orf82, C8orf88, C9, C9orf40, C9orf43, C9orf72,
C9orf78, C9orf85, CA1, CA11, CA13, CA2, CA3, CA5B, CA8, CAAP1, CAB39, CAB39L, CABIN1, CABLES1, CABLES2, CABP1, CABP4, CACFD1, CACHD1, CACNA1A, CACNA1E, CACNA1G, CACNA1S, CACNA2D2, CACNA2D4,
CACNB1, CACNB2, CACNB3, CACNB4, CACNG2, CACNG7, CACTIN, CACUL1, CACYBP, CAD, CADM1, CADM2, CADM4, CADPS2, CAGE1, CALB1, CALB2, CALCB, CALCOCO1, CALCOCO2, CALHM2, CALHM5, CALHM6, CALM1, CALM2,
CALM3, CALML6, CALR, CALR3, CALU, CAMK1, CAMK1D, CAMK2B, CAMK2D, CAMK2G, CAMK2N1, CAMK2N2, CAMK4, CAMKK1, CAMKK2, CAMKMT, CAMLG, CAMSAP1, CAMSAP2, CAMTA1, CAMTA2, CAND1, CAND2, CANT1, CANX,
CAP1, CAPG, CAPN1, CAPN10, CAPN12, CAPN14, CAPN15, CAPN2, CAPN3, CAPN5, CAPN6, CAPN7, CAPNS1, CAPRIN1, CAPRIN2, CAPS2, CAPZA1, CAPZA2, CAPZB, CARD10, CARD14, CARD19, CARD8, CARD9, CARF,
CARHSP1, CARINH, CARM1, CARMIL1, CARMIL2, CARMIL3, CARNMT1, CARS1, CARS2, CASC3, CASD1, CASK, CASKIN1, CASKIN2, CASP2, CASP3, CASP6, CASP7, CASP8, CASP9, CASS4, CAST, CASTOR1, CASTOR3P, CASZ1,
CAT, CATSPER1, CATSPERD, CATSPERE, CATSPERG, CATSPERQ, CAV1, CAV2, CAVIN1, CAVIN3, CBARP, CBFA2T2, CBFA2T3, CBFB, CBL, CBLB, CBLL1, CBLN1, CBLN3, CBR1, CBR3, CBR4, CBS, CBX1, CBX2,
CBX3, CBX4, CBX5, CBX6, CBX7, CBX8, CBY1, CC2D1A, CC2D1B, CC2D2B, CCAR1, CCAR2, CCDC102A, CCDC102B, CCDC106, CCDC107, CCDC110, CCDC112, CCDC116, CCDC117, CCDC12, CCDC120, CCDC121, CCDC122, CCDC124,
CCDC125, CCDC126, CCDC127, CCDC13, CCDC134, CCDC136, CCDC137, CCDC138, CCDC14, CCDC140, CCDC141, CCDC142, CCDC144NL, CCDC146, CCDC148, CCDC15, CCDC150, CCDC152, CCDC157, CCDC158, CCDC159, CCDC163, CCDC167, CCDC169, CCDC170,
CCDC171, CCDC174, CCDC175, CCDC18, CCDC181, CCDC183, CCDC186, CCDC190, CCDC191, CCDC194, CCDC22, CCDC24, CCDC25, CCDC27, CCDC28A, CCDC28A-AS1, CCDC28B, CCDC3, CCDC30, CCDC32, CCDC33, CCDC34, CCDC38, CCDC39, CCDC40,
CCDC42, CCDC43, CCDC47, CCDC50, CCDC51, CCDC57, CCDC59, CCDC6, CCDC61, CCDC63, CCDC66, CCDC68, CCDC69, CCDC7, CCDC71, CCDC71L, CCDC74A, CCDC77, CCDC78, CCDC8, CCDC82, CCDC83, CCDC85A, CCDC85B, CCDC85C,
CCDC86, CCDC87, CCDC88A, CCDC88B, CCDC88C, CCDC9, CCDC90B, CCDC91, CCDC92, CCDC93, CCDC97, CCDC9B, CCHCR1, CCL15, CCL15-CCL14, CCL19, CCL2, CCL25, CCL26, CCL27, CCL8, CCM2, CCM2L, CCN1, CCN6,
CCNA2, CCNB1, CCNB1IP1, CCNB2, CCNC, CCND1, CCND2, CCND3, CCNDBP1, CCNE1, CCNE2, CCNF, CCNG1, CCNG2, CCNH, CCNI, CCNI2, CCNJ, CCNJL, CCNK, CCNL1, CCNL2, CCNO, CCNQ, CCNT1,
CCNT2, CCNY, CCNYL1, CCP110, CCPG1, CCR10, CCR3, CCR7, CCRL2, CCS, CCSAP, CCSER2, CCT2, CCT3, CCT4, CCT5, CCT6A, CCT6B, CCT7, CCT8, CD101, CD14, CD151, CD163, CD164,
CD164L2, CD180, CD19, CD1D, CD200, CD207, CD24, CD244, CD247, CD274, CD28, CD2AP, CD2BP2, CD300E, CD320, CD36, CD3D, CD3G, CD40, CD46, CD47, CD52, CD55, CD58, CD59,
CD6, CD63, CD68, CD70, CD72, CD80, CD81, CD82, CD83, CD93, CD96, CD99, CD99L2, CDADC1, CDAN1, CDC123, CDC14A, CDC14B, CDC16, CDC20, CDC20B, CDC23, CDC25A, CDC25B, CDC25C,
CDC26, CDC27, CDC34, CDC37, CDC37L1, CDC40, CDC42, CDC42BPA, CDC42BPB, CDC42BPG, CDC42EP1, CDC42EP2, CDC42EP3, CDC42EP4, CDC42SE1, CDC42SE2, CDC45, CDC50A, CDC50B, CDC5L, CDC6, CDC7, CDC73, CDCA2, CDCA3,
CDCA4, CDCA5, CDCA7, CDCA7L, CDCA8, CDCP1, CDCP2, CDH11, CDH12, CDH13, CDH15, CDH2, CDH22, CDH23, CDH24, CDH3, CDH4, CDH5, CDH8, CDHR2, CDHR3, CDHR4, CDIN1, CDIP1, CDK1,
CDK10, CDK11A, CDK11B, CDK12, CDK13, CDK16, CDK17, CDK18, CDK19, CDK2, CDK20, CDK2AP1, CDK2AP2, CDK3, CDK4, CDK5, CDK5R1, CDK5R2, CDK5RAP1, CDK5RAP2, CDK5RAP3, CDK6, CDK7, CDK8, CDK9,
CDKAL1, CDKL1, CDKL3, CDKL4, CDKL5, CDKN1A, CDKN1B, CDKN1C, CDKN2A, CDKN2AIP, CDKN2C, CDKN2D, CDKN3, CDNF, CDO1, CDON, CDPF1, CDR2, CDR2L, CDRT15, CDRT15P3, CDS1, CDS2, CDT1, CDV3,
CDYL, CEACAM20, CEBPA, CEBPB, CEBPD, CEBPG, CEBPZ, CEBPZOS, CELF1, CELF2, CELF4, CELF5, CELF6, CELSR1, CELSR2, CELSR3, CEMIP, CEMIP2, CEMP1, CENATAC, CEND1, CENPA, CENPB, CENPBD1P, CENPC,
CENPE, CENPF, CENPH, CENPI, CENPK, CENPL, CENPM, CENPN, CENPO, CENPP, CENPQ, CENPS, CENPS-CORT, CENPT, CENPU, CENPV, CENPW, CENPX, CEP104, CEP112, CEP120, CEP126, CEP128, CEP131, CEP135,
CEP15, CEP152, CEP162, CEP164, CEP170, CEP170B, CEP19, CEP192, CEP20, CEP250, CEP290, CEP295, CEP350, CEP41, CEP43, CEP44, CEP55, CEP57, CEP57L1, CEP63, CEP68, CEP70, CEP72, CEP76, CEP78,
CEP83, CEP85, CEP85L, CEP89, CEP95, CEP97, CEPT1, CERCAM, CERK, CERS1, CERS2, CERS4, CERS5, CERS6, CERT1, CES2, CES3, CES4A, CES5A, CETN1, CETN2, CETN3, CFAP119, CFAP126, CFAP144,
CFAP184, CFAP20, CFAP206, CFAP20DC, CFAP210, CFAP221, CFAP251, CFAP263, CFAP276, CFAP298, CFAP298-TCP10L, CFAP299, CFAP300, CFAP36, CFAP410, CFAP418, CFAP43, CFAP44, CFAP45, CFAP52, CFAP53, CFAP54, CFAP57, CFAP58, CFAP61,
CFAP65, CFAP68, CFAP69, CFAP74, CFAP95, CFAP96, CFAP97, CFAP97D1, CFAP99, CFDP1, CFH, CFI, CFL1, CFL2, CFLAR, CGAS, CGB2, CGB7, CGGBP1, CGN, CGRRF1, CH25H, CHAC1, CHAC2, CHAF1A,
CHAF1B, CHAMP1, CHAT, CHCHD1, CHCHD10, CHCHD2, CHCHD3, CHCHD4, CHCHD5, CHCHD6, CHCHD7, CHCT1, CHD1, CHD1L, CHD2, CHD3, CHD4, CHD6, CHD7, CHD8, CHD9, CHDH, CHEK1, CHEK2, CHERP,
CHFR, CHGB, CHI3L1, CHIC2, CHID1, CHIT1, CHKA, CHKB, CHKB-CPT1B, CHLSN, CHM, CHML, CHMP1A, CHMP1B, CHMP2A, CHMP2B, CHMP3, CHMP4A, CHMP4B, CHMP4C, CHMP5, CHMP6, CHMP7, CHN1, CHODL,
CHORDC1, CHP1, CHPF, CHPF2, CHPT1, CHRAC1, CHRM3, CHRM5, CHRNA5, CHRNB1, CHST10, CHST11, CHST12, CHST14, CHST15, CHST2, CHST6, CHST7, CHSY1, CHSY3, CHTF18, CHTF8, CHTOP, CHUK, CHURC1,
CHURC1-FNTB, CIAO1, CIAO2A, CIAO2B, CIAO3, CIAPIN1, CIART, CIB1, CIB2, CIBAR1, CIC, CIDEB, CILK1, CILP, CILP2, CIMAP1B, CIMAP1C, CIMAP3, CIMIP5, CIMIP6, CINP, CIP2A, CIPC, CIRBP, CIRSR,
CISD1, CISD2, CISD3, CISH, CIT, CITED2, CITED4, CIZ1, CKAP2, CKAP2L, CKAP4, CKAP5, CKB, CKLF, CKLF-CMTM1, CKM, CKS1B, CKS2, CLASP1, CLASP2, CLASRP, CLBA1, CLCC1, CLCF1, CLCN2,
CLCN3, CLCN5, CLCN6, CLCN7, CLCNKB, CLDN1, CLDN10, CLDN12, CLDN14, CLDN15, CLDN16, CLDN23, CLDN5, CLDN6, CLDN7, CLDND1, CLEC12B, CLEC16A, CLEC18A, CLEC1A, CLEC2D, CLEC6A, CLGN, CLHC1, CLIC1,
CLIC3, CLIC4, CLINT1, CLIP1, CLIP2, CLIP4, CLK1, CLK2, CLK3, CLK4, CLMB, CLMN, CLMP, CLN3, CLN5, CLN6, CLN8, CLNS1A, CLOCK, CLP1, CLPB, CLPP, CLPS, CLPTM1, CLPTM1L,
CLPX, CLSPN, CLSTN1, CLSTN3, CLTA, CLTB, CLTC, CLTCL1, CLTRN, CLU, CLUH, CLUL1, CLVS1, CLXN, CLYBL, CMAS, CMBL, CMC1, CMC2, CMC4, CMIP, CMPK1, CMPK2, CMSS1, CMTM3,
CMTM4, CMTM6, CMTR1, CMTR2, CNBD1, CNBD2, CNBP, CNDP1, CNDP2, CNEP1R1, CNGA1, CNGA4, CNGB1, CNGB3, CNIH1, CNIH2, CNIH4, CNKSR3, CNN1, CNN2, CNN3, CNNM2, CNNM3, CNNM4, CNOT1,
CNOT10, CNOT11, CNOT12, CNOT2, CNOT3, CNOT4, CNOT6, CNOT6L, CNOT7, CNOT8, CNOT9, CNP, CNPPD1, CNPY2, CNPY3, CNPY4, CNRIP1, CNST, CNTD1, CNTLN, CNTN1, CNTN4, CNTN5, CNTN6, CNTNAP1,
CNTNAP2, CNTNAP4, CNTNAP5, CNTRL, CNTROB, COA1, COA3, COA4, COA5, COA6, COA7, COA8, COASY, COBLL1, COCH, COG1, COG2, COG3, COG4, COG5, COG6, COG7, COG8, COIL, COL12A1,
COL13A1, COL15A1, COL16A1, COL18A1, COL19A1, COL20A1, COL23A1, COL27A1, COL4A1, COL4A2, COL4A4, COL4A5, COL6A2, COL8A1, COL8A2, COL9A2, COL9A3, COLEC11, COLEC12, COLGALT1, COLGALT2, COMMD1, COMMD10, COMMD2, COMMD3,
COMMD3-BMI1, COMMD4, COMMD5, COMMD6, COMMD8, COMMD9, COMT, COMTD1, COP1, COPA, COPB1, COPB2, COPE, COPG1, COPG2, COPRS, COPS2, COPS3, COPS4, COPS5, COPS6, COPS7A, COPS7B, COPS8, COPS9,
COPZ1, COQ10A, COQ10B, COQ2, COQ3, COQ4, COQ5, COQ6, COQ7, COQ8A, COQ8B, COQ9, CORO1A, CORO1B, CORO1C, CORO2A, CORO2B, CORO6, CORO7, CORO7-PAM16, COTL1, COX10, COX11, COX14, COX15,
COX16, COX17, COX18, COX19, COX20, COX4I1, COX5A, COX5B, COX6A1, COX6A2, COX6B1, COX6B2, COX6C, COX7A2, COX7A2L, COX7B, COX7C, COX8A, COXFA4, COXFA4L2, CP, CPA2, CPA6, CPAMD8, CPAP,
CPD, CPE, CPEB2, CPEB3, CPEB4, CPED1, CPLANE1, CPLANE2, CPLX1, CPLX2, CPLX3, CPM, CPNE1, CPNE2, CPNE4, CPNE5, CPNE6, CPNE7, CPNE8, CPNE9, CPOX, CPPED1, CPQ, CPS1, CPSF1,
CPSF2, CPSF3, CPSF4, CPSF6, CPSF7, CPT1A, CPT1C, CPT2, CPTP, CR1L, CR2, CRABP2, CRACD, CRACR2B, CRADD, CRAMP1, CRAT, CRB2, CRB3, CRBN, CRCP, CREB1, CREB3, CREB3L1, CREB3L2,
CREB3L3, CREB3L4, CREBBP, CREBL2, CREBRF, CREBZF, CREG1, CRELD1, CRELD2, CREM, CRHR1, CRIM1, CRIP1, CRIPAK, CRISP1, CRISPLD2, CRK, CRKL, CRLF1, CRLF3, CRLS1, CRNKL1, CROCC, CROT, CRPPA,
CRTAC1, CRTAP, CRTC1, CRTC2, CRTC3, CRY1, CRY2, CRYBB3, CRYBG1, CRYBG2, CRYBG3, CRYL1, CRYZ, CRYZL1, CS, CSAD, CSAG1, CSDE1, CSE1L, CSF1, CSF3, CSGALNACT2, CSK, CSKMT, CSMD2,
CSMD3, CSNK1A1, CSNK1D, CSNK1E, CSNK1G1, CSNK1G2, CSNK1G3, CSNK2A1, CSNK2A2, CSNK2B, CSPG5, CSPP1, CSRNP1, CSRNP2, CSRP1, CSRP2, CST8, CSTA, CSTB, CSTF1, CSTF2, CSTF2T, CSTF3, CSTPP1, CT62,
CTAGE15, CTBP1, CTBP2, CTBS, CTC1, CTCF, CTCFL, CTDNEP1, CTDP1, CTDSP1, CTDSP2, CTDSPL, CTDSPL2, CTF1, CTH, CTHRC1, CTIF, CTNNA2, CTNNAL1, CTNNB1, CTNNBIP1, CTNNBL1, CTNND1, CTNND2, CTNS,
CTPS1, CTPS2, CTR9, CTSA, CTSB, CTSC, CTSD, CTSF, CTSH, CTSL, CTSV, CTSZ, CTTN, CTTNBP2, CTTNBP2NL, CTU1, CTU2, CTXN1, CUEDC1, CUEDC2, CUL1, CUL2, CUL3, CUL4A, CUL4B,
CUL5, CUL7, CUL9, CUTA, CUTC, CUX1, CUZD1, CWC15, CWC22, CWC25, CWC27, CWF19L1, CWF19L2, CX3CR1, CXCL1, CXCL12, CXCL16, CXCL17, CXCL2, CXCL3, CXCR4, CXorf38, CXorf58, CXXC5, CYB561,
CYB561A3, CYB561D1, CYB561D2, CYB5A, CYB5B, CYB5D1, CYB5D2, CYB5R2, CYB5R3, CYB5R4, CYB5R5, CYBA, CYBC1, CYBRD1, CYC1, CYCS, CYLC2, CYLD, CYP1A1, CYP1B1, CYP20A1, CYP24A1, CYP26A1, CYP26B1, CYP27B1,
CYP2A7, CYP2E1, CYP2R1, CYP2S1, CYP2U1, CYP2W1, CYP39A1, CYP3A4, CYP46A1, CYP4V2, CYP51A1, CYP7B1, CYREN, CYRIB, CYS1, CYSRT1, CYSTM1, CYTH1, CYTH2, CYTH3, CYYR1, CZIB, D2HGDH, DAAM1, DAAM2,
DAB1, DAB2, DAB2IP, DACH1, DACT1, DACT2, DACT3, DAD1, DAG1, DAGLA, DAGLB, DALRD3, DAND5, DAO, DAP, DAP3, DAPK1, DAPK2, DAPK3, DARS1, DARS2, DAW1, DAXX, DAZ1, DAZ2,
DAZ3, DAZ4, DAZAP1, DAZAP2, DBF4, DBF4B, DBI, DBN1, DBNDD1, DBNDD2, DBNL, DBP, DBR1, DBT, DCAF1, DCAF10, DCAF11, DCAF12, DCAF13, DCAF15, DCAF16, DCAF17, DCAF4, DCAF4L1, DCAF5,
DCAF6, DCAF7, DCAF8, DCAKD, DCANP1, DCBLD1, DCBLD2, DCDC2, DCHS2, DCK, DCLK2, DCLRE1A, DCLRE1B, DCLRE1C, DCP1A, DCP1B, DCP2, DCPH1, DCPS, DCTD, DCTN1, DCTN2, DCTN3, DCTN4, DCTN5,
DCTN6, DCTPP1, DCUN1D1, DCUN1D2, DCUN1D3, DCUN1D4, DCUN1D5, DCXR, DDA1, DDAH1, DDAH2, DDB1, DDB2, DDHD1, DDHD2, DDI2, DDIAS, DDIT3, DDIT4, DDOST, DDR1, DDR2, DDRGK1, DDX1, DDX10,
DDX11, DDX17, DDX18, DDX19A, DDX19B, DDX20, DDX21, DDX23, DDX24, DDX25, DDX27, DDX28, DDX31, DDX39A, DDX39B, DDX3X, DDX41, DDX42, DDX46, DDX47, DDX49, DDX5, DDX50, DDX51, DDX52,
DDX54, DDX55, DDX56, DDX59, DDX6, DDX60, DDX60L, DEAF1, DECR1, DECR2, DEDD, DEDD2, DEF6, DEF8, DEFA3, DEFB124, DEFB127, DEFB4A, DEGS1, DEK, DELE1, DENND10, DENND1A, DENND1B, DENND1C,
DENND2B, DENND2C, DENND3, DENND4A, DENND4B, DENND4C, DENND5A, DENND5B, DENND6A, DENND6B, DENR, DEPDC1, DEPDC1B, DEPDC4, DEPDC5, DEPDC7, DEPTOR, DERA, DERL1, DERL2, DERL3, DERPC, DESI1, DESI2, DET1,
DEUP1, DEXI, DFFA, DFFB, DGAT1, DGAT2, DGCR2, DGCR6, DGCR6L, DGCR8, DGKA, DGKD, DGKE, DGKG, DGKH, DGKQ, DGKZ, DGLUCY, DGUOK, DHCR24, DHCR7, DHDDS, DHDH, DHFR, DHFR2,
DHODH, DHPS, DHRS1, DHRS11, DHRS12, DHRS13, DHRS3, DHRS4, DHRS4L2, DHRS7, DHRS7B, DHRS9, DHRSX, DHTKD1, DHX15, DHX16, DHX29, DHX30, DHX32, DHX33, DHX34, DHX35, DHX36, DHX37, DHX38,
DHX40, DHX57, DHX8, DHX9, DIABLO, DIAPH1, DIAPH2, DIAPH3, DICER1, DIDO1, DIMT1, DIO1, DIP2A, DIP2B, DIP2C, DIPK1A, DIPK1B, DIPK2A, DIRAS1, DIRAS2, DIRAS3, DIS3, DIS3L, DIS3L2, DISC1,
DISP2, DISP3, DIXDC1, DKC1, DKK2, DKK3, DKKL1, DLAT, DLC1, DLD, DLEU1, DLG1, DLG2, DLG3, DLG4, DLG5, DLGAP4, DLGAP5, DLL1, DLL3, DLL4, DLST, DLX1, DLX2, DLX3,
DLX4, DLX5, DLX6, DMAC1, DMAC2, DMAC2L, DMAP1, DMC1, DMD, DMGDH, DMKN, DMPK, DMRT1, DMRT2, DMRTC2, DMTF1, DMTN, DMWD, DMXL1, DMXL2, DNA2, DNAAF1, DNAAF10, DNAAF11, DNAAF19,
DNAAF2, DNAAF3, DNAAF4, DNAAF5, DNAAF6, DNAAF8, DNAAF9, DNAH1, DNAH10, DNAH12, DNAH14, DNAH2, DNAH5, DNAH6, DNAH7, DNAH9, DNAI1, DNAI3, DNAI4, DNAI7, DNAJA1, DNAJA2, DNAJA3, DNAJB1, DNAJB11,
DNAJB12, DNAJB14, DNAJB2, DNAJB4, DNAJB5, DNAJB6, DNAJB7, DNAJB9, DNAJC1, DNAJC10, DNAJC11, DNAJC13, DNAJC14, DNAJC16, DNAJC17, DNAJC18, DNAJC19, DNAJC2, DNAJC21, DNAJC22, DNAJC24, DNAJC25, DNAJC25-GNG10, DNAJC27, DNAJC28,
DNAJC3, DNAJC30, DNAJC4, DNAJC5, DNAJC6, DNAJC7, DNAJC8, DNAJC9, DNAL1, DNAL4, DNALI1, DNASE1, DNASE1L1, DNASE1L2, DNASE2, DNER, DNHD1, DNLZ, DNM1, DNM1L, DNM2, DNM3, DNMBP, DNMT1, DNMT3A,
DNMT3B, DNPEP, DNPH1, DNTTIP1, DNTTIP2, DOC2A, DOCK1, DOCK10, DOCK11, DOCK2, DOCK3, DOCK4, DOCK5, DOCK7, DOCK8, DOCK8-AS1, DOCK9, DOHH, DOK1, DOK2, DOK4, DOLK, DOLPP1, DONSON, DOP1A,
DOP1B, DORIP1, DOT1L, DPAGT1, DPCD, DPF1, DPF2, DPF3, DPH1, DPH2, DPH3, DPH5, DPH6, DPH7, DPM1, DPM2, DPM3, DPP3, DPP4, DPP7, DPP8, DPP9, DPY19L1, DPY19L3, DPY19L4,
DPY30, DPYD, DPYSL2, DPYSL3, DPYSL5, DR1, DRAM1, DRAM2, DRAP1, DRC10, DRC12, DRC2, DRC3, DRC4, DRC5, DRC8, DRC9, DRD1, DRD2, DRD4, DRD5, DRG1, DRG2, DRGX, DROSHA,
DSC2, DSC3, DSCC1, DSCR4, DSCR8, DSE, DSEL, DSG2, DSN1, DST, DSTN, DSTYK, DTD1, DTD2, DTL, DTNA, DTNB, DTNBP1, DTWD1, DTWD2, DTX1, DTX4, DTYMK, DUOX2, DUS1L,
DUS2, DUS3L, DUS4L, DUSP1, DUSP10, DUSP11, DUSP12, DUSP13B, DUSP14, DUSP15, DUSP16, DUSP18, DUSP19, DUSP2, DUSP22, DUSP23, DUSP28, DUSP29, DUSP3, DUSP4, DUSP5, DUSP6, DUSP7, DUSP8, DUSP9,
DUT, DUXB, DVL1, DVL2, DVL3, DXO, DYM, DYNC1H1, DYNC1I2, DYNC1LI1, DYNC1LI2, DYNC2H1, DYNC2I1, DYNC2I2, DYNC2LI1, DYNLL1, DYNLL2, DYNLRB1, DYNLRB2, DYNLT1, DYNLT2, DYNLT2B, DYNLT3, DYNLT4, DYRK1A,
DYRK1B, DYRK2, DYRK3, DYRK4, DYSF, DZANK1, DZIP1, DZIP1L, DZIP3, E2F1, E2F2, E2F3, E2F4, E2F5, E2F6, E2F7, E2F8, E4F1, EAF2, EAPP, EARS2, EBAG9, EBF1, EBF2, EBF3,
EBF4, EBLN2, EBNA1BP2, EBP, EBPL, ECD, ECE1, ECE2, ECH1, ECHDC1, ECHDC2, ECHDC3, ECHS1, ECI1, ECI2, ECM1, ECPAS, ECSIT, ECT2, EDA, EDARADD, EDC3, EDC4, EDEM1, EDEM2,
EDEM3, EDF1, EDN1, EDN3, EDRF1, EEA1, EED, EEF1A1, EEF1A2, EEF1AKMT1, EEF1AKMT2, EEF1AKMT3, EEF1AKMT4, EEF1AKMT4-ECE2, EEF1B2, EEF1D, EEF1E1, EEF1E1-BLOC1S5, EEF1G, EEF2, EEF2K, EEF2KMT, EEFSEC, EEIG1, EEIG2,
EEPD1, EFCAB11, EFCAB12, EFCAB13, EFCAB14, EFCAB3, EFCAB5, EFCAB6, EFCAB7, EFEMP2, EFHB, EFHC1, EFHC2, EFHD1, EFHD2, EFL1, EFNA1, EFNA2, EFNA3, EFNA4, EFNA5, EFNB1, EFNB2, EFR3A, EFR3B,
EFTUD2, EGFL7, EGFR, EGLN1, EGLN2, EGLN3, EGR1, EGR2, EGR3, EGR4, EHBP1, EHBP1L1, EHD1, EHD2, EHD3, EHD4, EHF, EHHADH, EHMT1, EHMT2, EI24, EID1, EID2, EID2B, EID3
